Organism: Homo sapiens
Source: Harmonizome dataset NURSA Protein Complexes
Set type: protein complex
Association: protein-protein complex associations by identification of protein in complex recovered using IP-MS
Measurement: protein complex by immuno-precipitation followed by mass spectrometry

Genes (324):
ACLY, ACTB, ACTC1, ACTL6A, AIMP2, ALDOA, ALYREF, ANXA2, ANXA5, API5, ARHGAP33, ARID2, ASNS, ATF7IP, BAG6, BORCS5, BRIX1, CAD, CALU, CCAR2, CCDC86, CCT3, CCT4, CDC5L, CEP170,
CHRAC1, CLTC, CLUH, CPS1, CPSF1, CPSF6, CRBN, CSTA, DARS1, DCD, DDB1, DDX17, DDX21, DDX23, DDX39A, DDX5, DDX50, DDX52, DDX55, DHX15, DHX9, DIDO1, DKC1, DLAT, DLD,
DLST, DNAJA1, DNM2, DNTTIP1, DSG1, DSP, DYNC1H1, DYNLL1, EBNA1BP2, EEF1A2, EEF1D, EEF1G, EFTUD2, EIF2S1, EIF4A2, EIF4A3, ELAVL1, ELOB, ENO1, EPRS1, EXOSC10, EXOSC2, EXOSC3, EXOSC6, EXOSC8,
FASN, FEN1, FIP1L1, FNDC11, GAPDH, GAR1, GATAD2B, GLYR1, GNL3L, GTF2I, GTF3C4, H1-1, H1-3, H2AC8, H2BC10, H3-3A, HCFC1, HDAC1, HNRNPA1, HNRNPA2B1, HNRNPA3, HNRNPD, HNRNPF, HNRNPH2, HNRNPK,
HNRNPM, HNRNPR, HNRNPU, HP1BP3, HSP90AA1, HSP90AB1, HSPA1B, HSPA1L, HSPA5, HSPA6, HSPA8, HSPA9, HSPB1, HSPD1, ILF2, ILF3, INPPL1, INTS1, INTS4, IQGAP1, KARS1, KCTD7, KGD4, KNOP1, KNSTRN,
LACRT, LARS1, LCN1, LDHA, LDHB, LGALS3, LMNA, LTF, LYAR, LYZ, MAGED2, MAP2K2, MATR3, MDC1, MED16, MED17, MED21, MED29, MED4, MKI67, MRE11, MRPS28, MTA2, MYCBP, NACA,
NAP1L1, NAT10, NHP2, NOLC1, NOP2, NOP56, NOP58, NPM1, NUCLEOLIN, NUMA1, NUP153, OGDH, OGDHL, OPRPN, P4HA1, PBRM1, PCBP1, PCBP2, PCMT1, PCMTD1, PCNA, PDCD6IP, PDHA1, PDHB, PDHX,
PFKP, PGK1, PHGDH, PKP1, POLD1, POLDIP3, POLR1A, POLR1C, POLR1E, POLR1G, PPIB, PRDX1, PRDX2, PRDX4, PRKAR2A, PRKDC, PRPF19, PRPF8, PRR4, PRRC2A, PSMA8, PUF60, PUM3, RAB1B, RARS1,
RBM15, RBM15B, RBM25, RBM28, RBM39, RBM4, RBMXL1, RCN1, RCOR1, RFC1, RFC2, RFC3, RFC4, RIF1, RPL10, RPL10A, RPL11, RPL12, RPL13, RPL13A, RPL14, RPL15, RPL17P39, RPL18, RPL18P4,
RPL21, RPL22, RPL24, RPL27, RPL29, RPL3, RPL31, RPL35, RPL4, RPL6, RPL7, RPL7A, RPL8, RPL9, RPLP0, RPLP1, RPLP2, RPS13, RPS14, RPS17, RPS2, RPS20, RPS23, RPS26, RPS27A,
RPS3, RPS3A, RPS4X, RPS5, RPS6, RPS7, RPS8, RRBP1, RUFY2, RUVBL1, RUVBL2, S100A9, SAFB, SCAF4, SEC16A, SET, SETDB1, SF3A3, SF3B1, SF3B3, SMARCA4, SMARCA5, SMARCC2, SNRNP200, SNRNP40,
SP1, SPAG5, SPATA31H1, SQSTM1, SRP14, SRP9, SUB1, SYNCRIP, TARDBP, TARS1, TBL3, TCOF1, TKT, TMPO, TNIP1, TOP1, TOP2A, TOP2B, TP53BP1, TPI1, TPR, TPX2, TRIM21, TRMT112, TUBA1B,
TUBA3E, TUBA4A, TUBB, TUBB3, TUBB4B, TUBB6, U2AF1, U2AF2, UBA1, UBL4A, VIM, WDHD1, WDR36, WDR5, WRNIP1, WTAP, XRCC6, YBX1, YKT6, YWHAG, ZFR, ZMYM2, ZMYND8, ZNF326

Gene list: BL5930 (SPAG5)
